Organism: Homo sapiens
Source: Harmonizome dataset GO Biological Process Annotations 2023
Set type: biological process
Association: gene-biological process associations from curated gene annotations
Measurement: association by literature curation

Genes (10):
- EPB41L4B (erythrocyte membrane protein band 4.1 like 4B)
- MAPRE2 (microtubule associated protein RP/EB family member 2)
- ADAM9 (ADAM metallopeptidase domain 9)
- ARF6 (ARF GTPase 6)
- MAP4K4 (mitogen-activated protein kinase kinase kinase kinase 4)
- FGF7 (fibroblast growth factor 7)
- IQSEC1 (IQ motif and Sec7 domain ArfGEF 1)
- FGF10 (fibroblast growth factor 10)
- MMP9 (matrix metallopeptidase 9)
- MTOR (mechanistic target of rapamycin kinase)

Gene set: positive regulation of keratinocyte migration
Any process that activates or increases the frequency, rate or extent of keratinocyte migration. (Gene Ontology, GO_0051549)
Link: http://amigo.geneontology.org/amigo/term/GO_0051549
